Organism: Saccharomyces cerevisiae S288C
Source: Saccharomyces Genome Database phenotype annotations (part 1 of 2)

Genes whose perturbation gives this phenotype (309):
- OPI7: null, homozygous diploid, competitive growth, 2-fold or greater sensitivity to 4NQO treatment based on a fitness defect (FD) score significance th PMID:34127714
- RTS1 (protein phosphatase 2A regulatory subunit RTS1): null, homozygous diploid, competitive growth, 2-fold or greater sensitivity to 4NQO treatment based on a fitness defect (FD) score significance th PMID:34127714
- MID1: null, homozygous diploid, competitive growth, 2-fold or greater sensitivity to 4NQO treatment based on a fitness defect (FD) score significance th PMID:34127714
- YAP1: null, classical genetics PMID:1878996
- POL32: null, homozygous diploid, competitive growth, 2-fold or greater sensitivity to 4NQO treatment based on a fitness defect (FD) score significance th PMID:34127714
- FYV10: null, homozygous diploid, competitive growth, 2-fold or greater sensitivity to 4NQO treatment based on a fitness defect (FD) score significance th PMID:34127714
- EFM3: null, homozygous diploid, competitive growth, 2-fold or greater sensitivity to 4NQO treatment based on a fitness defect (FD) score significance th PMID:34127714
- RAD7: null, homozygous diploid, competitive growth, growth for 5 generations PMID:16121259; null, homozygous diploid, competitive growth, 2-fold or greater sensitivity to 4NQO treatment based on a fitness defect (FD) score significance th PMID:34127714
- PHO85 (cyclin-dependent serine/threonine-protein kinase PHO85): null, classical genetics PMID:12077337
- GPX2: null, homozygous diploid, competitive growth, 2-fold or greater sensitivity to 4NQO treatment based on a fitness defect (FD) score significance th PMID:34127714
- ERG28: null, systematic mutation set PMID:15469827
- GRE3: null, homozygous diploid, competitive growth, 2-fold or greater sensitivity to 4NQO treatment based on a fitness defect (FD) score significance th PMID:34127714
- JID1: null, homozygous diploid, competitive growth, 2-fold or greater sensitivity to 4NQO treatment based on a fitness defect (FD) score significance th PMID:34127714
- RAD57: null, homozygous diploid, competitive growth, 2-fold or greater sensitivity to 4NQO treatment based on a fitness defect (FD) score significance th PMID:34127714
- GCN5: null, classical genetics PMID:26218133
- HNT3: null, homozygous diploid, competitive growth, 2-fold or greater sensitivity to 4NQO treatment based on a fitness defect (FD) score significance th PMID:34127714
- YEN1: null, homozygous diploid, competitive growth, 2-fold or greater sensitivity to 4NQO treatment based on a fitness defect (FD) score significance th PMID:34127714; overexpression, classical genetics, increase in sensitivity to DNA damaging agents including 4NQO PMID:28704715
- CLB2: null, homozygous diploid, competitive growth, 2-fold or greater sensitivity to 4NQO treatment based on a fitness defect (FD) score significance th PMID:34127714
- YDL041W: null, homozygous diploid, competitive growth, 2-fold or greater sensitivity to 4NQO treatment based on a fitness defect (FD) score significance th PMID:34127714; null, homozygous diploid, competitive growth, decreased resistance to genotoxic agent 4-NQO at all inhibitory concentrations tested: IC10 (1.894 μ PMID:34843885
- NAP1: null, homozygous diploid, competitive growth, 2-fold or greater sensitivity to 4NQO treatment based on a fitness defect (FD) score significance th PMID:34127714
- NUP133: null, homozygous diploid, competitive growth, 2-fold or greater sensitivity to 4NQO treatment based on a fitness defect (FD) score significance th PMID:34127714
- ESC2: null, homozygous diploid, competitive growth, 2-fold or greater sensitivity to 4NQO treatment based on a fitness defect (FD) score significance th PMID:34127714
- YOR345C: null, homozygous diploid, competitive growth, 2-fold or greater sensitivity to 4NQO treatment based on a fitness defect (FD) score significance th PMID:34127714
- YBR099C: null, homozygous diploid, competitive growth, growth for 5 generations PMID:16121259; null, homozygous diploid, competitive growth, 2-fold or greater sensitivity to 4NQO treatment based on a fitness defect (FD) score significance th PMID:34127714
- SWF1: null, homozygous diploid, competitive growth, 2-fold or greater sensitivity to 4NQO treatment based on a fitness defect (FD) score significance th PMID:34127714
- TOF1 (Tof1p): null, homozygous diploid, competitive growth, 2-fold or greater sensitivity to 4NQO treatment based on a fitness defect (FD) score significance th PMID:34127714
- MUD1: null, homozygous diploid, competitive growth, 2-fold or greater sensitivity to 4NQO treatment based on a fitness defect (FD) score significance th PMID:34127714
- PAT1: null, homozygous diploid, competitive growth, 2-fold or greater sensitivity to 4NQO treatment based on a fitness defect (FD) score significance th PMID:34127714
- KEL1: null, systematic mutation set PMID:15469827
- SLK19: null, homozygous diploid, competitive growth, 2-fold or greater sensitivity to 4NQO treatment based on a fitness defect (FD) score significance th PMID:34127714
- FKH2: null, homozygous diploid, competitive growth, 2-fold or greater sensitivity to 4NQO treatment based on a fitness defect (FD) score significance th PMID:34127714
- RAD52: reduction of function, classical genetics PMID:3100912; null, classical genetics PMID:21467995; null, homozygous diploid, competitive growth, 2-fold or greater sensitivity to 4NQO treatment based on a fitness defect (FD) score significance th PMID:34127714
- RPS19A: null, homozygous diploid, competitive growth, 2-fold or greater sensitivity to 4NQO treatment based on a fitness defect (FD) score significance th PMID:34127714
- RMI1: null, homozygous diploid, competitive growth, 2-fold or greater sensitivity to 4NQO treatment based on a fitness defect (FD) score significance th PMID:34127714
- ACK1: null, homozygous diploid, competitive growth, 2-fold or greater sensitivity to 4NQO treatment based on a fitness defect (FD) score significance th PMID:34127714
- RAD9: null, classical genetics PMID:16199065; null, classical genetics PMID:17726056; reduction of function, classical genetics, phenotype is less severe than the null phenotype PMID:17726056; 2 more
- IRC21 (Irc21p): null, homozygous diploid, competitive growth, 2-fold or greater sensitivity to 4NQO treatment based on a fitness defect (FD) score significance th PMID:34127714
- RIC1: null, systematic mutation set PMID:15469827
- IDP1: null, homozygous diploid, competitive growth, 2-fold or greater sensitivity to 4NQO treatment based on a fitness defect (FD) score significance th PMID:34127714
- RAD33: null, homozygous diploid, competitive growth, 2-fold or greater sensitivity to 4NQO treatment based on a fitness defect (FD) score significance th PMID:34127714
- LEO1: null, homozygous diploid, competitive growth, 2-fold or greater sensitivity to 4NQO treatment based on a fitness defect (FD) score significance th PMID:34127714
- YBL062W: null, homozygous diploid, competitive growth, 2-fold or greater sensitivity to 4NQO treatment based on a fitness defect (FD) score significance th PMID:34127714
- NHX1: null, homozygous diploid, competitive growth, 2-fold or greater sensitivity to 4NQO treatment based on a fitness defect (FD) score significance th PMID:34127714
- CUE1: null, homozygous diploid, competitive growth, 2-fold or greater sensitivity to 4NQO treatment based on a fitness defect (FD) score significance th PMID:34127714
- RRD1: null, homozygous diploid, competitive growth, 2-fold or greater sensitivity to 4NQO treatment based on a fitness defect (FD) score significance th PMID:34127714
- SIZ1: null, homozygous diploid, competitive growth, 2-fold or greater sensitivity to 4NQO treatment based on a fitness defect (FD) score significance th PMID:34127714; null, homozygous diploid, competitive growth, decreased resistance to genotoxic agent 4-NQO at all inhibitory concentrations tested: IC10 (1.894 μ PMID:34843885
- SIN3: null, homozygous diploid, competitive growth, 2-fold or greater sensitivity to 4NQO treatment based on a fitness defect (FD) score significance th PMID:34127714
- DOA1: null, homozygous diploid, competitive growth, 2-fold or greater sensitivity to 4NQO treatment based on a fitness defect (FD) score significance th PMID:34127714
- ACF4: null, homozygous diploid, competitive growth, 2-fold or greater sensitivity to 4NQO treatment based on a fitness defect (FD) score significance th PMID:34127714
- RAD51: null, homozygous diploid, competitive growth, growth for 5 generations PMID:16121259; null, homozygous diploid, competitive growth, 2-fold or greater sensitivity to 4NQO treatment based on a fitness defect (FD) score significance th PMID:34127714
- PSY4: null, homozygous diploid, competitive growth, 2-fold or greater sensitivity to 4NQO treatment based on a fitness defect (FD) score significance th PMID:34127714
- SAE2: null, homozygous diploid, competitive growth, 2-fold or greater sensitivity to 4NQO treatment based on a fitness defect (FD) score significance th PMID:34127714
- YML101C-A: null, homozygous diploid, competitive growth, 2-fold or greater sensitivity to 4NQO treatment based on a fitness defect (FD) score significance th PMID:34127714
- CSE2: null, homozygous diploid, competitive growth, 2-fold or greater sensitivity to 4NQO treatment based on a fitness defect (FD) score significance th PMID:34127714
- SKY1: null, homozygous diploid, competitive growth, 2-fold or greater sensitivity to 4NQO treatment based on a fitness defect (FD) score significance th PMID:34127714
- PER1: null, homozygous diploid, competitive growth, 2-fold or greater sensitivity to 4NQO treatment based on a fitness defect (FD) score significance th PMID:34127714
- YLL044W: null, homozygous diploid, competitive growth, 2-fold or greater sensitivity to 4NQO treatment based on a fitness defect (FD) score significance th PMID:34127714
- SNF2: null, homozygous diploid, competitive growth, 2-fold or greater sensitivity to 4NQO treatment based on a fitness defect (FD) score significance th PMID:34127714
- REV1 (deoxycytidyl transferase): null, classical genetics PMID:18772226; null, homozygous diploid, competitive growth, 2-fold or greater sensitivity to 4NQO treatment based on a fitness defect (FD) score significance th PMID:34127714
- GOS1: null, homozygous diploid, competitive growth, 2-fold or greater sensitivity to 4NQO treatment based on a fitness defect (FD) score significance th PMID:34127714
- YFH7: null, homozygous diploid, competitive growth, 2-fold or greater sensitivity to 4NQO treatment based on a fitness defect (FD) score significance th PMID:34127714
- SNF5: null, homozygous diploid, competitive growth, 2-fold or greater sensitivity to 4NQO treatment based on a fitness defect (FD) score significance th PMID:34127714
- NPA3: conditional, classical genetics, permissive temperature (30°C), increased susceptibility to genotoxic agent 4-NQO PMID:39642114
- XRS2: null, homozygous diploid, competitive growth, 2-fold or greater sensitivity to 4NQO treatment based on a fitness defect (FD) score significance th PMID:34127714
- IES6: null, homozygous diploid, competitive growth, 2-fold or greater sensitivity to 4NQO treatment based on a fitness defect (FD) score significance th PMID:34127714
- EAF7: null, homozygous diploid, competitive growth, 2-fold or greater sensitivity to 4NQO treatment based on a fitness defect (FD) score significance th PMID:34127714
- GAL11: null, homozygous diploid, competitive growth, 2-fold or greater sensitivity to 4NQO treatment based on a fitness defect (FD) score significance th PMID:34127714
- RDH54: null, homozygous diploid, competitive growth, 2-fold or greater sensitivity to 4NQO treatment based on a fitness defect (FD) score significance th PMID:34127714; null, homozygous diploid, competitive growth, decreased resistance to genotoxic agent 4-NQO at all inhibitory concentrations tested: IC10 (1.894 μ PMID:34843885
- RAD24: null, homozygous diploid, competitive growth, 2-fold or greater sensitivity to 4NQO treatment based on a fitness defect (FD) score significance th PMID:34127714
- SMC5: conditional, classical genetics, permissive temperature (30°C), decreased growth in the presence of DNA-damaging agent 4NQO PMID:25135640; conditional, classical genetics, permissive temperature, strain-dependent growth defect in the W303 background in the presence of DNA-damaging agent 4NQO in  PMID:42597752
- DUN1: null, classical genetics PMID:12581528
- MEC3 (Mec3p): null, homozygous diploid, competitive growth, 2-fold or greater sensitivity to 4NQO treatment based on a fitness defect (FD) score significance th PMID:34127714
- MSH2: null, homozygous diploid, competitive growth, 2-fold or greater sensitivity to 4NQO treatment based on a fitness defect (FD) score significance th PMID:34127714
- RPL14A: null, homozygous diploid, competitive growth, 2-fold or greater sensitivity to 4NQO treatment based on a fitness defect (FD) score significance th PMID:34127714
- MMS2: null, homozygous diploid, competitive growth, 2-fold or greater sensitivity to 4NQO treatment based on a fitness defect (FD) score significance th PMID:34127714
- SNF8: null, homozygous diploid, competitive growth, 2-fold or greater sensitivity to 4NQO treatment based on a fitness defect (FD) score significance th PMID:34127714
- RAD18: null, homozygous diploid, competitive growth, growth for 5 generations PMID:16121259; reduction of function, classical genetics PMID:17248715; null, homozygous diploid, competitive growth, 2-fold or greater sensitivity to 4NQO treatment based on a fitness defect (FD) score significance th PMID:34127714; 2 more
- RKM4: null, homozygous diploid, competitive growth, 2-fold or greater sensitivity to 4NQO treatment based on a fitness defect (FD) score significance th PMID:34127714
- ILM1: null, homozygous diploid, competitive growth, 2-fold or greater sensitivity to 4NQO treatment based on a fitness defect (FD) score significance th PMID:34127714
- HDA1 (histone deacetylase HDA1): null, classical genetics PMID:26218133
- NUP84: null, homozygous diploid, competitive growth, 2-fold or greater sensitivity to 4NQO treatment based on a fitness defect (FD) score significance th PMID:34127714
- POP2: null, homozygous diploid, competitive growth, 2-fold or greater sensitivity to 4NQO treatment based on a fitness defect (FD) score significance th PMID:34127714; null, homozygous diploid, competitive growth, decreased resistance to genotoxic agent 4-NQO at all inhibitory concentrations tested: IC10 (1.894 μ PMID:34843885
- BCK1 (mitogen-activated protein kinase kinase kinase BCK1): null, homozygous diploid, competitive growth, 2-fold or greater sensitivity to 4NQO treatment based on a fitness defect (FD) score significance th PMID:34127714
- FPS1: null, homozygous diploid, competitive growth, 2-fold or greater sensitivity to 4NQO treatment based on a fitness defect (FD) score significance th PMID:34127714
- RAD50: null, homozygous diploid, competitive growth, growth for 5 generations PMID:16121259; null, homozygous diploid, competitive growth, 2-fold or greater sensitivity to 4NQO treatment based on a fitness defect (FD) score significance th PMID:34127714
- REV3: null, classical genetics PMID:18772226; null, homozygous diploid, competitive growth, 2-fold or greater sensitivity to 4NQO treatment based on a fitness defect (FD) score significance th PMID:34127714; null, homozygous diploid, competitive growth, decreased resistance to genotoxic agent 4-NQO at all inhibitory concentrations tested: IC10 (1.894 μ PMID:34843885
- YPR146C: null, homozygous diploid, competitive growth, 2-fold or greater sensitivity to 4NQO treatment based on a fitness defect (FD) score significance th PMID:34127714
- BEM3: null, homozygous diploid, competitive growth, 2-fold or greater sensitivity to 4NQO treatment based on a fitness defect (FD) score significance th PMID:34127714
- YML094C-A: null, homozygous diploid, competitive growth, 2-fold or greater sensitivity to 4NQO treatment based on a fitness defect (FD) score significance th PMID:34127714
- RPS29B: null, homozygous diploid, competitive growth, 2-fold or greater sensitivity to 4NQO treatment based on a fitness defect (FD) score significance th PMID:34127714
- YIM1: null, homozygous diploid, competitive growth, 2-fold or greater sensitivity to 4NQO treatment based on a fitness defect (FD) score significance th PMID:34127714
- ADH1: null, systematic mutation set PMID:15469827
- YLL032C: null, homozygous diploid, competitive growth, 2-fold or greater sensitivity to 4NQO treatment based on a fitness defect (FD) score significance th PMID:34127714
- AIM4: null, systematic mutation set PMID:15469827
- RAD55: null, homozygous diploid, competitive growth, growth for 5 generations PMID:16121259; null, homozygous diploid, competitive growth, 2-fold or greater sensitivity to 4NQO treatment based on a fitness defect (FD) score significance th PMID:34127714
- RAD2: null, homozygous diploid, competitive growth, growth for 5 generations PMID:16121259; reduction of function, classical genetics PMID:17248715; null, homozygous diploid, competitive growth, 2-fold or greater sensitivity to 4NQO treatment based on a fitness defect (FD) score significance th PMID:34127714; 3 more
- YJL193W: null, homozygous diploid, competitive growth, 2-fold or greater sensitivity to 4NQO treatment based on a fitness defect (FD) score significance th PMID:34127714
- BER1: null, homozygous diploid, competitive growth, 2-fold or greater sensitivity to 4NQO treatment based on a fitness defect (FD) score significance th PMID:34127714
- PDE2: null, homozygous diploid, competitive growth, 2-fold or greater sensitivity to 4NQO treatment based on a fitness defect (FD) score significance th PMID:34127714
- PEP12: null, homozygous diploid, competitive growth, 2-fold or greater sensitivity to 4NQO treatment based on a fitness defect (FD) score significance th PMID:34127714
- NBP2: null, homozygous diploid, competitive growth, 2-fold or greater sensitivity to 4NQO treatment based on a fitness defect (FD) score significance th PMID:34127714
- NTG1: null, homozygous diploid, competitive growth, 2-fold or greater sensitivity to 4NQO treatment based on a fitness defect (FD) score significance th PMID:34127714
- HRQ1: null, classical genetics PMID:24440721; reduction of function, classical genetics PMID:24440721
- MET32: null, homozygous diploid, competitive growth, 2-fold or greater sensitivity to 4NQO treatment based on a fitness defect (FD) score significance th PMID:34127714
- PGS1: null, classical genetics PMID:17702459
- SNF7: null, homozygous diploid, competitive growth, 2-fold or greater sensitivity to 4NQO treatment based on a fitness defect (FD) score significance th PMID:34127714
- RPL15B: null, homozygous diploid, competitive growth, 2-fold or greater sensitivity to 4NQO treatment based on a fitness defect (FD) score significance th PMID:34127714
- PTC1: null, homozygous diploid, competitive growth, 2-fold or greater sensitivity to 4NQO treatment based on a fitness defect (FD) score significance th PMID:34127714
- YGL072C: null, homozygous diploid, competitive growth, decreased resistance to genotoxic agent 4-NQO at all inhibitory concentrations tested: IC10 (1.894 μ PMID:34843885
- TSA1: null, classical genetics PMID:19851444
- IWR1: null, homozygous diploid, competitive growth, 2-fold or greater sensitivity to 4NQO treatment based on a fitness defect (FD) score significance th PMID:34127714
- RAD16: reduction of function, classical genetics PMID:17248715
- VAM3: null, systematic mutation set PMID:15469827
- RAD61: null, homozygous diploid, competitive growth, 2-fold or greater sensitivity to 4NQO treatment based on a fitness defect (FD) score significance th PMID:34127714
- SAM37: null, homozygous diploid, competitive growth, decreased resistance to genotoxic agent 4-NQO at all inhibitory concentrations tested: IC10 (1.894 μ PMID:34843885
- URE2: null, homozygous diploid, competitive growth, 2-fold or greater sensitivity to 4NQO treatment based on a fitness defect (FD) score significance th PMID:34127714
- CHL4: null, homozygous diploid, competitive growth, 2-fold or greater sensitivity to 4NQO treatment based on a fitness defect (FD) score significance th PMID:34127714
- VPS8: null, homozygous diploid, competitive growth, 2-fold or greater sensitivity to 4NQO treatment based on a fitness defect (FD) score significance th PMID:34127714
- BNI1: null, homozygous diploid, competitive growth, 2-fold or greater sensitivity to 4NQO treatment based on a fitness defect (FD) score significance th PMID:34127714
- NIP100: null, homozygous diploid, competitive growth, 2-fold or greater sensitivity to 4NQO treatment based on a fitness defect (FD) score significance th PMID:34127714
- YHR022C: null, homozygous diploid, competitive growth, 2-fold or greater sensitivity to 4NQO treatment based on a fitness defect (FD) score significance th PMID:34127714
- JIP3: null, homozygous diploid, competitive growth, 2-fold or greater sensitivity to 4NQO treatment based on a fitness defect (FD) score significance th PMID:34127714
- SHG1: null, homozygous diploid, competitive growth, 2-fold or greater sensitivity to 4NQO treatment based on a fitness defect (FD) score significance th PMID:34127714
- MPH1: null, homozygous diploid, competitive growth, 2-fold or greater sensitivity to 4NQO treatment based on a fitness defect (FD) score significance th PMID:34127714
- PSH1 (ubiquitin-protein ligase PSH1): null, homozygous diploid, competitive growth, 2-fold or greater sensitivity to 4NQO treatment based on a fitness defect (FD) score significance th PMID:34127714
- EDC3: null, homozygous diploid, competitive growth, 2-fold or greater sensitivity to 4NQO treatment based on a fitness defect (FD) score significance th PMID:34127714
- VPS25: null, homozygous diploid, competitive growth, 2-fold or greater sensitivity to 4NQO treatment based on a fitness defect (FD) score significance th PMID:34127714
- SNF6: null, systematic mutation set PMID:15469827
- FTR1: null, homozygous diploid, competitive growth, 2-fold or greater sensitivity to 4NQO treatment based on a fitness defect (FD) score significance th PMID:34127714; null, homozygous diploid, competitive growth, decreased resistance to genotoxic agent 4-NQO at all inhibitory concentrations tested: IC10 (1.894 μ PMID:34843885
- ACB1: null, homozygous diploid, competitive growth, 2-fold or greater sensitivity to 4NQO treatment based on a fitness defect (FD) score significance th PMID:34127714
- MRN1: null, homozygous diploid, competitive growth, 2-fold or greater sensitivity to 4NQO treatment based on a fitness defect (FD) score significance th PMID:34127714
- RTT109: null, classical genetics PMID:26218133; null, homozygous diploid, competitive growth, 2-fold or greater sensitivity to 4NQO treatment based on a fitness defect (FD) score significance th PMID:34127714
- FLC2: null, homozygous diploid, competitive growth, 2-fold or greater sensitivity to 4NQO treatment based on a fitness defect (FD) score significance th PMID:34127714
- FLR1: null, classical genetics PMID:10572257
- THP1: null, homozygous diploid, competitive growth, 2-fold or greater sensitivity to 4NQO treatment based on a fitness defect (FD) score significance th PMID:34127714
- GRR1: null, systematic mutation set PMID:15469827
- MIT1: null, homozygous diploid, competitive growth, 2-fold or greater sensitivity to 4NQO treatment based on a fitness defect (FD) score significance th PMID:34127714
- LSM6: null, homozygous diploid, competitive growth, 2-fold or greater sensitivity to 4NQO treatment based on a fitness defect (FD) score significance th PMID:34127714
- THR1: null, homozygous diploid, competitive growth, 2-fold or greater sensitivity to 4NQO treatment based on a fitness defect (FD) score significance th PMID:34127714
- PSP1: null, homozygous diploid, competitive growth, 2-fold or greater sensitivity to 4NQO treatment based on a fitness defect (FD) score significance th PMID:34127714
- YDR149C: null, homozygous diploid, competitive growth, 2-fold or greater sensitivity to 4NQO treatment based on a fitness defect (FD) score significance th PMID:34127714
- SUB1: null, homozygous diploid, competitive growth, 2-fold or greater sensitivity to 4NQO treatment based on a fitness defect (FD) score significance th PMID:34127714
- SHU1 (Shu1p): null, homozygous diploid, competitive growth, 2-fold or greater sensitivity to 4NQO treatment based on a fitness defect (FD) score significance th PMID:34127714
- SML1: null, classical genetics, hydroxyurea (50mM), increased sensitivity to 4-NQO in the presence of hydroxyurea PMID:36983519
- YPR096C: null, systematic mutation set PMID:15469827
- UBC13: null, homozygous diploid, competitive growth, 2-fold or greater sensitivity to 4NQO treatment based on a fitness defect (FD) score significance th PMID:34127714
- TED1: null, homozygous diploid, competitive growth, 2-fold or greater sensitivity to 4NQO treatment based on a fitness defect (FD) score significance th PMID:34127714
- ETT1: null, homozygous diploid, competitive growth, 2-fold or greater sensitivity to 4NQO treatment based on a fitness defect (FD) score significance th PMID:34127714
- SRS2: null, homozygous diploid, competitive growth, growth for 5 generations PMID:16121259; null, homozygous diploid, competitive growth, 2-fold or greater sensitivity to 4NQO treatment based on a fitness defect (FD) score significance th PMID:34127714
- RAD59: null, homozygous diploid, competitive growth, 2-fold or greater sensitivity to 4NQO treatment based on a fitness defect (FD) score significance th PMID:34127714; null, homozygous diploid, decreased resistance to genotoxic agent 4-NQO at low inhibitory concentrations with an IC50 of 1.53  PMID:34843885; null, homozygous diploid, competitive growth, decreased resistance to genotoxic agent 4-NQO at all inhibitory concentrations tested: IC10 (1.894 μ PMID:34843885
- AIM17: null, systematic mutation set PMID:15469827
- DHH1 (DExD/H-box ATP-dependent RNA helicase DHH1): null, homozygous diploid, competitive growth, 2-fold or greater sensitivity to 4NQO treatment based on a fitness defect (FD) score significance th PMID:34127714; null, homozygous diploid, decreased resistance to genotoxic agent 4-NQO at low inhibitory concentrations with an IC50 of 0.446 PMID:34843885; null, homozygous diploid, competitive growth, decreased resistance to genotoxic agent 4-NQO at all inhibitory concentrations tested: IC10 (1.894 μ PMID:34843885

Phenotype: resistance to chemicals: decreased (4-nitroquinoline N-oxide)
Parent terms: is a resistance to chemicals: decreased
